Cancer-associated fibroblast, Liver, Hepatocellular Cancer
Homo sapiens, CellMarker 2.0

Papers: Identifying cancer-associated fibroblasts as emerging targets for hepatocellular carcinoma. Cell & bioscience 2020 (PMID 33292459)
Tissue: Liver
Condition: Hepatocellular Cancer

Marker genes (5):
- PDGFR- β: review (PMID 33292459)
- α-SMA: review (PMID 33292459)
- PDGFR-α: review (PMID 33292459)
- FAP (fibroblast activation protein alpha): review (PMID 33292459)
- S100A4 (S100 calcium binding protein A4): reported as FSP1; review (PMID 33292459)
